transmembrane signaling receptor activity
Drosophila melanogaster, Gene Ontology annotations

Combining with an extracellular or intracellular signal and transmitting the signal from one side of the membrane to the other to initiate a change in cell activity or state as part of signal transduction.

Identifier: GO:0004888
Synonyms: transmembrane signalling receptor activity
Parent terms: is a signaling receptor activity
Child terms with annotated genes: cytokine receptor activity (3); G protein-coupled receptor activity (117); olfactory receptor activity (71); osmosensor activity (1); death receptor activity (2); netrin receptor activity (2); axon guidance receptor activity (8); glutamate receptor activity (23); hedgehog receptor activity (1); taste receptor activity (57); acetylcholine receptor activity (7); GABA receptor activity (8); semaphorin receptor activity (2); transmembrane receptor protein phosphatase activity (7); transmembrane receptor protein kinase activity (24); collagen receptor activity (1); Wnt receptor activity (4); mechanoreceptor activity (3)
Aspect: molecular function
Evidence codes: IBA biological aspect of ancestor; IDA direct assay; IEA electronic annotation; IGI genetic interaction; IMP mutant phenotype; IPI physical interaction; ISS sequence or structural similarity; NAS non-traceable author statement

Genes annotated directly (15):
- 18w (18 wheeler): enables, ISS PMID:7600965
- Cirl (Calcium-independent receptor for alpha-latrotoxin): enables, IPI with Tollo (has input Cirl) PMID:36890234; IEA
- fz4 (frizzled 4): enables, IEA; ISS PMID:10908591
- Ktch (Ketchup): enables, IEA; ISS PMID:36890234
- lili (lilipod): enables, IBA
- LpR1 (Lipophorin receptor 1): enables, IMP (has input CG17739; part of neuron projection arborization) PMID:41604263
- LpR2 (Lipophorin receptor 2): enables, IMP (has input CG17739; part of neuron projection arborization) PMID:41604263; IEA
- Mayo (mayo): enables, IEA; ISS PMID:36890234
- mys (myospheroid): enables, IDA (has input shv) PMID:28219985
- N (Notch): enables, IDA (has input Delta; part of Notch signaling pathway) PMID:15611340
- Nrx-1 (Neurexin 1): enables, IBA
- otk (off-track): enables, IGI with Wnt4 (has input Wnt4) PMID:38474329
- stan (starry night): enables, NAS PMID:10556066; IEA
- Tl (Toll): enables, IDA (has input spz; part of Toll signaling pathway) PMID:15197269; IDA (has input spz; part of Toll signaling pathway) PMID:24282309; IDA (has input spz; part of Toll signaling pathway; has input NT1; part of Toll signaling pathway; has input spz5) PMID:31088910
- Toll-7 (Toll-7): enables, IDA (has input spz; part of Toll signaling pathway; has input NT1; part of Toll signaling pathway; has input spz5) PMID:31088910

Genes annotated directly: enables, IEA (47):
alka CG6927 CG8916 Dh31-R Dh44-R1 Dh44-R2 fz fz2 fz3 GluClalpha Grd hec HisCl1 Lcch3 lectin-21Ca mth mthl1 mthl10 mthl11 mthl12 mthl13 mthl15 mthl2 mthl3 mthl4
mthl5 mthl6 mthl7 nAChRalpha1 nAChRalpha2 nAChRalpha3 nAChRalpha4 nAChRalpha5 nAChRalpha6 nAChRalpha7 nAChRbeta1 nAChRbeta2 nAChRbeta3 NtR ort Pdfr pHCl-1 pHCl-2 Rdl Remo SecCl smo

Further genes annotated to more specific terms (285):
Gr77a Dscam1 AstA-R1 robo2 Or47b Alk babo Ptp69D Gr32a Or67b Dop1R2 Gr58b Gr89a CCHa1-R amx CG43795 Ir8a Ir75b Or45a Nmdar1 Ptp4E Or65b Or92a Gr22a Or71a
PlexA Gr93c Rh4 Or35a Gr39a ine Or2a GABA-B-R1 et Ir25a Or33b GluRIA Or19a CG33639 tor Ir75c GluRIB SIFaR mGluR mtt Gr28a Or49a Octalpha2R SPR htl
Or82a rk Ir75a Oamb CG30340 Rh5 Gr21a Or94b Gr22c Gr64e CG7166 Or59c ETHR GABA-B-R3 Or74a Or69a sax Or85f Gr59a Lgr4 Lar Or59a ninaE MsR1 TrissinR
CCKLR-17D3 wrapper Gr9a Gr59e put Gr39b Ir92a Or85e Or67c 5-HT7 btl mAChR-A CCHa2-R clumsy GluRIIE CCAP-R wit PK2-R1 Or24a CG7497 Gr59d Ekar AstA-R2 AdoR Ret
Gr36b Egfr NPFR Gr57a Gr10a PK1-R AstC-R2 Ptp99A moody TkR86C Gr58a AstC-R1 Or94a unc-5 Or13a Gr68a Gr64a drl Gr59b Gr85a Fak CG34353 Ir21a Gr93d CG13506
Cad96Ca CCKLR-17D1 Or85a DopEcR ptc Or42a Proc-R RYa-R dome AkhR Or9a Or67a Lkr Gr8a Lgr1 Gr66a CG13995 Ir93a sNPF-R Gr64b Gr36a Or56a Gr22d Or85b sev
GluRIID CG11155 amrt CrzR CG42260 Or46a Grik Dop2R Gr33a CG32547 Or23a Gr63a robo1 CG32447 Orco CNMaR Ir75d Or83c Lgr3 5-HT1A Ror klg TyrRII Ptp10D MsR2
InR Or65a Rh3 CG13575 Gr61a Or22a bisc Gr59c Ir76a Or42b Or85d Or33a Gr22e 5-HT1B CG31760 Gr43a 5-HT2B GluRIIB Rh2 mAChR-C Or22c Or98b Gr5a Gr47b Ddr
Gr36c Or30a Or22b CG42327 smog Tie Or65c Or45b Octbeta2R Or85c Gr22f Rh6 Or10a Or98a Ir64a tkv boss Pvr arr TkR99D wgn CG12290 Gr47a Gr93b Oct-TyrR
Octbeta1R grnd PK2-R2 Dop1R1 CG13229 TyrR GluRIIA PlexB Or83a Or59b Ir84a Rh7 Gr28b OtopLa Tre1 Gr64d Ptp52F Nrk CG3277 Gr59f CG4313 FMRFaR Or88a Or67d Gr22b
CG13579 CG15614 Or7a Gr2a Eph Or1a Gr64c Gr93a Or43b Gr64f mthl8 Or49b Ir56d Or33c CG44153 mthl14 fra Octbeta3R mAChR-B Gr92a CapaR Gr23a Or43a Or63a GABA-B-R2
Ir76b KaiR1D Or47a Or19b Nmdar2 mthl9 CG31431 GluRIIC 5-HT2A Gr58c
